HNF1A (HNF1 homeobox A)
Homo sapiens, TFLink, small- and large-scale evidence

Targets (1708):
A1CF, A4GNT, AAMP, ABCA10, ABCA12, ABCA9, ABCC2, ABCC3, ABCC4, ABCD1, ABCD3, ABHD12, ABI3BP, ABT1, ACAA1, ACAT2, ACBD6, ACMSD, ACOT6, ACOX2, ACOX3, ACSL5, ACSL6, ACSM2A, ACSM2B,
ACSM3, ACSS3, ACY1, ADAM18, ADAM28, ADAT2, ADCY6, ADD3, ADH1A, ADH5, ADH6, AFM, AFP, AFTPH, AGBL5, AGMAT, AGRN, AGT, AGXT2, AHCYL1, AHSG, AIF1L, AIG1, AJUBA, AKNA,
AKR1B10, AKR1C3, AKR1C4, AKTIP, ALAS1, ALB, ALDH18A1, ALDH1A2, ALDOA, ALDOB, ALG1, ALG10B, ALG13, ALG1L1P, ALKBH1, AMBP, AMBRA1, AMN, AMOTL2, ANAPC5, ANG, ANGPTL1, ANGPTL3, ANGPTL8, ANKDD1B,
ANKFN1, ANKRD13A, ANKRD46, ANKRD52, ANKS4B, ANO3, ANXA13, ANXA2, AOPEP, AP1AR, AP2S1, AP3S2, API5, APLF, APOA1, APOA2, APOB, APOC3, APOH, APOL1, APOLD1, APOM, AQP7, AQP9, ARAP2,
AREG, ARHGAP24, ARHGAP26, ARHGAP33, ARHGEF1, ARHGEF10L, ARHGEF12, ARHGEF28, ARHGEF38, ARHGEF7, ARID4A, ARID5B, ARIH2, ARL14, ARL5B, ARL6IP6, ARMC1, ARPC4, ARPC4-TTLL3, ARRB1, ARSB, ARSL, ART4, ASGR1, ASGR2,
ASPSCR1, ATAD5, ATF6B, ATG10, ATG4B, ATL2, ATP13A4, ATP5F1A, ATP6V0A4, ATP6V0D1, ATP6V1E2, ATP6V1G2, ATP6V1G2-DDX39B, ATP9B, ATXN2, AXDND1, B3GALNT2, B3GALT5, B4GAT1, BACE1, BACH1, BAG6, BAIAP2L2, BANF1, BANK1,
BANP, BAZ2A, BBOX1, BBX, BCAM, BCAP31, BCAR1, BCAR3, BCKDK, BCL2L15, BCL3, BCL9, BCO1, BDH1, BHLHE40, BHMT, BICD1, BICDL1, BKGD, BLOC1S5, BLOC1S5-TXNDC5, BMP4, BNC2, BORCS5, BPHL,
BTBD16, BTN2A2, BTRC, BUB1, C11orf68, C17orf75, C18orf21, C1GALT1, C1orf105, C1orf21, C1orf226, C1RL, C1S, C2, C22orf46P, C2CD3, C2CD5, C2orf42, C3, C4BPA, C4BPB, C5, C6orf52, C6orf58, C8A,
C8B, C8orf44, C9orf72, C9orf78, CA5A, CACNA1D, CALD1, CALM1, CALM2, CALM3, CAPG, CAPZA2, CARF, CASK, CASP4, CASP5, CASTOR3P, CATSPERB, CBS, CC2D2A, CCAR2, CCDC107, CCDC121, CCDC146, CCDC150,
CCDC192, CCDC198, CCDC3, CCDC57, CCDC59, CCDC86, CCL20, CCN2, CCNB1IP1, CCR2, CCT3, CCT8, CD109, CD14, CD81, CDC14B, CDC26, CDC42EP4, CDCA2, CDCA7, CDCP2, CDH12, CDH16, CDH17, CDHR2,
CDK11A, CDK12, CDK19, CDK5RAP1, CDK6, CDKL1, CDON, CEBPA, CELSR1, CEMIP2, CENPM, CENPT, CENPU, CEP112, CEP170B, CEP44, CES1, CFAP20, CFAP221, CFAP251, CFDP1, CFI, CHD6, CHEK2, CHN2,
CHP1, CHST11, CHST9, CIAO3, CITED2, CKAP5, CKS1B, CLASP1, CLCF1, CLDN2, CLDN6, CLDN7, CLEC4E, CLIP1, CLK4, CLNK, CLTRN, CLVS1, CLYBL, CMC2, CNDP2, CNKSR3, CNN3, CNTD1, CNTRL,
COA3, COASY, COBLL1, COG1, COG3, COMMD4, COMMD9, COPS2, COPS4, COQ10B, COX11, COX16, COX4I1, COX7A2, CP, CPB2, CPD, CPM, CPN1, CPSF2, CPSF4, CPXM1, CRB3, CREB3L2, CREB5,
CRIPTO, CRK, CRP, CRYZ, CS, CSMD1, CSNK1G1, CSRP1, CSTF3, CTNNB1, CTPS1, CTSA, CTSB, CUEDC1, CUEDC2, CUL4A, CUL9, CWC25, CYB5A, CYP1A2, CYP1B1, CYP2B6, CYP2E1, CYP3A4, CYP3A43,
CYP7A1, CYP8B1, CYREN, CYRIB, CYTH1, CYTIP, DAGLB, DAPK2, DCAF11, DCAF5, DCDC2, DCLRE1A, DCPH1, DCUN1D4, DDC, DDX10, DDX47, DECR1, DECR2, DEGS1, DENND2B, DENND3, DEPP1, DEPTOR, DERA,
DGAT2, DHODH, DHRS13, DHTKD1, DHX33, DHX8, DIAPH1, DIDO1, DIP2C-AS1, DISC1, DIXDC1, DKK1, DLC1, DMGDH, DMTN, DMXL1, DNAAF10, DNAH11, DNAH2, DNAH3, DNAJC11, DNAJC16, DNAJC17, DNAJC2, DNMBP,
DOCK4, DOCK6, DOCK7, DPP4, DPP9, DPYSL2, DRAP1, DRC7, DRC9, DRG2, DSP, DST, DTWD1, DUSP5, DUSP6, DUT, DZANK1, DZIP1L, EARS2, ECHDC1, ECT2, EDEM2, EDEM3, EEIG1, EEPD1,
EFCAB13, EFCAB7, EFHB, EFHC2, EFL1, EFNA1, EFNA5, EHD1, EIF1AD, EIF2A, EIF2B1, EIF2D, EIF3E, EIF3K, EIF4E2, EIF6, ELF1, ELF3, ELMOD3, ELP2, ELP3, EMC3, EMC8, EML2, ENAH,
ENC1, ENPP3, ENTPD5, EPCAM, EPHA4, EPO, EPS8, ERI2, ERLN, ESF1, ESYT1, ESYT3, ETV4, EVA1B, EVL, EXD2, EXOC3L4, EXOSC3, EYS, F11, F13B, F2, FAAP20, FABP1, FABP2,
FABP3, FAM107B, FAM114A2, FAM117B, FAM149A, FAM186A, FAM20C, FAM227B, FAM228B, FAM3B, FAM43B, FAS, FASTKD1, FASTKD4, FBF1, FBXL18, FBXO17, FBXO31, FBXO48, FBXO8, FBXW7, FCGRT, FCRL2, FCSK, FDXR,
FERMT1, FERMT2, FGA, FGB, FGD4, FGD6, FGF14, FGF5, FGFR4, FGGY, FGL1, FKBP10, FKSG59, FMC1, FOXA2, FOXA3, FOXJ3, FOXN2, FOXN3, FOXP1, FRA10AC1, FRG1, FRK, FRMD3, FRMD4B,
FRMPD2, FSIP1, FTCD, FTSJ1, FUBP1, FUT5, FXYD2, FYN, G3BP2, G6PC1, G6PC3, GAL3ST1, GALK2, GALM, GALNT11, GARS1, GAS2, GATAD2B, GATB, GATC, GATM, GBA1, GCKR, GCLC, GCNT3,
GDF15, GDF9, GFI1B, GFM1, GGA3, GGH, GGT1, GHITM, GID8, GINS1, GJB1, GJB2, GJB4, GJC1, GLB1, GLB1L, GLIS2, GLIS3, GLS2, GLTPD2, GLYATL1, GLYCTK, GMNN, GNAI1, GNG11,
GOLGA3, GOLM2, GOLT1A, GORASP2, GPN1, GPR137, GPR160, GPR176, GPR39, GPRC5C, GPX1, GPX2, GRAMD2B, GRB7, GRHL2, GRK5, GRN, GSAP, GSTA1, GSTCD, GSTO1, GTF2H3, GTF2H4, GTF3C3, GUCA2B,
H2AC11, H2BC14, H2BC15, H4C1, HAAO, HABP2, HAL, HAMP, HAUS1, HAVCR1, HDAC4, HDAC5, HECW1, HEMK1, HES1, HEXA, HEXIM1, HGD, HGFAC, HIBADH, HJV, HKDC1, HMGB1, HMGN4, HMGXB3,
HMOX1, HMOX2, HNF1A, HNF4A, HNF4G, HNMT, HNRNPD, HNRNPU, HOXA10, HPCAL1, HPN, HPR, HPX, HRG, HRH1, HS2ST1, HSD17B2, HSPA12A, HSPD1, HSPE1, HSPE1-MOB4, HUS1, HYCC2, IBTK, ID1,
ID2, IDH1, IDH2, IDH3B, IDO1, IER5, IFIT3, IFT52, IFT56, IFTAP, IGDCC4, IGF1, IGF1R, IGFBP1, IGFL2, IGHMBP2, IGLV3-9, IKBKG, IKZF4, IL20RB, IL4I1, IL4R, ILF3, ILK, ING1,
INHBE, INS, INS-IGF2, INTS12, INTS14, INTS3, IP6K2, IPO4, IQGAP2, IREB2, IRF2, IRF2BP1, IRF2BPL, IRS1, ISCU, ISLR2, ISOC2, ISX, ISY1, ITGB3BP, ITGB5, ITGB6, ITIH1, ITIH2, ITPRID2,
JMJD1C, JRK, JUP, KANK1, KAT5, KBTBD6, KCNIP4, KCNJ16, KCNQ5, KCTD10, KCTD9, KDM1A, KDM8, KDSR, KHK, KIAA0586, KIAA1217, KIAA2012, KIF12, KIF13A, KIF16B, KIF3B, KIFC3, KLB, KLC4,
KLHDC10, KLHDC7A, KLHL12, KLHL20, KMO, KRABD3, KRAS, KRR1, KRT5, KRT8, KRTAP3-1, KYNU, LAD1, LAMA2, LAMP1, LAMTOR2, LAPTM4A, LBR, LCK, LCN2, LCOR, LCT, LDLRAD2, LDLRAD4, LEAP2,
LEKR1, LGR4, LGR5, LHFPL5, LIMCH1, LIME1, LIN54, LIN7A, LIPC, LIPG, LLGL2, LMBR1, LMF2, LMNA, LMNTD2, LMO7, LOC102724560, LONP2, LPA, LPIN2, LPP, LRAT, LRATD1, LRATD2, LRIG1,
LRMDA, LRP2, LRP3, LRP6, LRRC28, LRRC31, LRRC41, LRRC49, LRRC75B, LRRC8C, LRRFIP2, LSG1, LTA4H, LTAP1, LUZP6, LYRM1, LYZ, MAB21L3, MACF1, MAF, MALRD1, MAN1C1, MAN2A1, MANSC1, MAP1LC3B,
MAP2K1, MAP2K3, MAP2K6, MAP3K11, MAP3K7CL, MAP3K9, MAPK10, MARCHF8, MASP1, MAZ, MBTPS2, MCEE, MCM3, MCPH1, MCRS1, MDC1, MDGA2, MDK, MDM4, MECOM, MECR, MED15, MED23, MED4, MEF2C,
MEMO1, MET, METTL25, MEX3A, MFF, MGST2, MIA2, MICAL2, MICU1, MID1IP1, MIDN, MIOS, MIPOL1, MITF, MIX23, MKLN1, MKRN1, MLEC, MLIP, MLLT3, MMP15, MMP7, MNAT1, MNX1, MOGAT3,
MPHOSPH10, MPHOSPH9, MPP1, MPPE1, MPZL2, MPZL3, MRAS, MROH7, MRPL15, MRPL16, MRPL2, MRPL20, MRPL21, MRPL39, MRPL44, MRPL46, MRPS11, MRPS23, MRPS28, MRPS31, MRPS7, MSH5, MSI2, MSL1, MTA2,
MTCL3, MTF2, MTHFD1L, MTIF2, MTMR11, MTMR12, MTMR14, MTR, MTTP, MTX3, MYADM, MYCBP2, MYL12A, MYOCOS, MYORG, N4BP1, N4BP2L1, NAA40, NAALADL1, NAALADL2, NAGPA, NAPA, NAPSA, NAT8, NAV3,
NCAPH2, NCOA7, NDC1, NDEL1, NDRG1, NDUFAF5, NDUFB1, NDUFB3, NDUFB7, NDUFS7, NEDD4, NEDD4L, NEK2, NEURL2, NEURL3, NFAT5, NFE2L2, NFIB, NFKBIA, NFKBIL1, NFKBIZ, NHLRC2, NHLRC3, NHSL1, NKD1,
NME1, NME2, NNMT, NOL12, NOLC1, NOSIP, NPC1L1, NPIPB8, NQO2, NR0B2, NR1D1, NR1H4, NR2F1, NR2F6, NR5A2, NRBP1, NRDE2, NREP, NRP1, NRP2, NRXN3, NSF, NSFL1C, NSL1, NSMCE2,
NSUN6, NT5DC3, NT5E, NTHL1, NUDC, NUDT13, NUDT7, NUDT9, NUF2, NUP107, NUP153, NUP93, NUTF2, NXN, OFCC1, OGFRL1, OGT, OIP5, OLFM1, OLFM4, OLFML2B, OPTN, OR2S2, OSBPL10, OSBPL6,
OSER1, OSMR, OVCH2, OVGP1, OXR1, P3H4, PACSIN2, PAFAH2, PAH, PAK1IP1, PALM, PANK1, PANK3, PAPOLG, PAQR7, PAQR9, PARD3, PAXBP1, PBLD, PBX1, PCBD1, PCBP2, PCDHB2, PCGF5, PCID2,
PCK1, PCLAF, PCNX3, PCSK1N, PCSK9, PCYT1B, PDE12, PDE4D, PDE4DIP, PDGFRB, PDK4, PDSS2, PDX1, PDZK1IP1, PEBP1, PECR, PES1, PEX12, PEX13, PEX3, PFKFB4, PGAM1, PGC, PHF23, PHF8,
PHIP, PHKB, PHLDB1, PHLDB2, PI3, PIGG, PIGH, PIGL, PIK3R1, PIM1, PKHD1, PKIB, PKLR, PLA1A, PLA2G6, PLAAT5, PLCB2, PLCXD2, PLD1, PLEKHA1, PLEKHG3, PLEKHG7, PLEKHM1, PLEKHM3, PLG,
PLLP, PLOD2, PLOD3, PLPP5, PLPPR1, PLSCR4, PLXNB1, PMEL, PMPCB, PNKD, PNN, PNO1, PNP, POC1B, POC1B-GALNT4, POFUT3, POLDIP3, POLG, POLI, POLR1H, POLR3A, POLR3E, POLR3F, POR, POU2AF1,
POU6F2, PPAT, PPFIBP2, PPP1CC, PPP1R14C, PPP1R21, PPP1R37, PPP2CB, PPP2R5C, PPP4R3A, PPP6R1, PPRC1, PRCP, PRDX1, PRKCE, PRKCH, PRLR, PRMT5, PROC, PRODH2, PROKR1, PROSER1, PRPF31, PRPF4, PRPF40A,
PRPF40B, PRPSAP1, PRR5, PRR5-ARHGAP8, PRRG2, PRRT1B, PSCA, PSD4, PSMB7, PSMC2, PSMC3, PSMD3, PSMD4, PSMG4, PTBP1, PTCD1, PTCH1, PTEN, PTGFR, PTK2, PTP4A1, PTPA, PTPRD, PTPRM, PUM1,
PUM3, PUS10, QRSL1, RAB11FIP3, RAB11FIP5, RAB33B, RAB3IL1, RAB3IP, RAB4A, RAB5B, RABGAP1L, RAD51B, RAI14, RANBP1, RAP1GAP, RASA2, RASSF6, RASSF7, RBBP5, RBBP8, RBL1, RBM25, RBM39, RBM47, RBP4,
RBPJ, RBSN, RCAN1, RCC1, RCL1, RDH10, RDH12, RESF1, RETSAT, REXO4, REXO5, RFC1, RFESD, RGN, RGS20, RGS22, RGS3, RGS5, RGS9, RHBG, RHEX, RHOQ, RIC1, RIC8B, RIPK4,
RIT1, RMDN1, RMDN2, RMND1, RNASE4, RNF111, RNF13, RNF14, RNF166, RNF186, RNF217, RNF43, RNPEPL1, RPH3AL, RPL18, RPL26, RPL26L1, RPL27, RPL35A, RPL7, RPRD1B, RPS11, RPS12, RPS20, RPS27,
RPS6, RPS7, RREB1, RRM1, RRM2, RRN3, RRP12, RRP7A, RRP8, RSPH14, RSRC1, RTF1, RTKN, RTN4, RTN4IP1, RUFY3, RUNX1, RUVBL1, RXRB, S100A11, S100A16, SAAL1, SARDH, SASH1, SASS6,
SAT2, SATB1, SBF2, SCAP, SCD, SCG5, SCMH1, SCML4, SCOC, SDR9C7, SEC22B, SEC23B, SEC24A, SECISBP2, SECISBP2L, SEL1L, SELENOF, SELENOK, SELENOP, SEMA3A, SEMA4A, SEMA4G, SEMA6A, SERGEF, SERP1,
SERPINA1, SERPINA10, SERPINA11, SERPINA4, SERPINA5, SERPINA6, SERPINA7, SERPIND1, SERPINE1, SERPINF1, SERPINF2, SERPING1, SETD1B, SF3B6, SFI1, SFPQ, SFTA2, SFTA3, SFXN5, SGIP1, SGK1, SGK2, SGPP1, SGPP2, SH2B1,
SH2D4A, SH3PXD2A, SH3TC1, SH3YL1, SHANK2, SHBG, SHFL, SHH, SHKBP1, SIGIRR, SIN3B, SIPA1L3, SIRT4, SIX4, SKA1, SLC11A2, SLC13A3, SLC17A1, SLC17A2, SLC17A3, SLC17A4, SLC22A10, SLC22A11, SLC22A12, SLC22A5,
SLC22A9, SLC23A1, SLC24A1, SLC25A12, SLC25A13, SLC25A25, SLC25A42, SLC25A45, SLC25A48, SLC26A3, SLC27A2, SLC2A2, SLC2A4RG, SLC30A1, SLC30A6, SLC33A1, SLC34A1, SLC34A2, SLC35D4, SLC36A1, SLC38A11, SLC38A2, SLC38A6, SLC38A9, SLC39A10,
SLC39A3, SLC39A5, SLC39A6, SLC44A1, SLC44A4, SLC45A4, SLC4A1AP, SLC4A2, SLC4A4, SLC4A7, SLC51B, SLC5A2, SLC5A9, SLC6A12, SLC7A2, SLC7A9, SLC9A1, SLCO1A2, SLCO1B3, SLCO2B1, SLCO4A1, SLCO5A1, SLF1, SLFN13, SLIRP,
SLMAP, SMAD3, SMAD6, SMAD7, SMARCA2, SMARCD2, SMG1, SMG5, SMG6, SMG8, SMIM24, SMLR1, SNORC, SNRPB2, SNRPE, SNU13, SNX9, SOAT2, SOCS2, SORBS2, SORBS3, SORL1, SOSTDC1, SOX2, SOX6,
SP3, SP5, SPACA1, SPAST, SPATA13, SPATA20, SPATS2L, SPDL1, SPECC1L, SPEG, SPG11, SPG7, SPHK1, SPHK2, SPINK13, SPNS1, SPON2, SPOP, SPP1, SPRY1, SPTLC1, SPTSSB, SQSTM1, SRARP, SRC,
SRFBP1, SRI, SSBP1, SSR3, SSTR5, ST3GAL2, ST6GAL1, ST6GALNAC1, STAT1, STAT3, STAT4, STAT5B, STAT6, STEAP2, STIM2, STK11IP, STK16, STK31, STON2, STX16, STX16-NPEPL1, STX18, STXBP1, STXBP4, SUCLG1,
SULT2A1, SUN3, SUOX, SUPT7L, SV2A, SVIL, SWT1, SYMPK, SYNE1, SYNE2, SYNJ1, SYNRG, SYT8, SYTL3, TAB1, TAB3, TACO1, TADA3, TAF1, TAF11, TAF1D, TAFA2, TANK, TAOK3, TARS2,
TAS2R19, TASOR, TATDN3, TBC1D10A, TBC1D19, TBC1D8, TBCB, TBCK, TBL1X, TBPL1, TBX15, TBX2, TCF12, TCF7L2, TCIRG1, TCN2, TDG, TEDC1, TERF1, TESK2, TEX15, TF, TFEC, TFPT, TFRC,
TGFBI, TGFBR1, TGFBR2, TGFBR3, TGIF1, THADA, THAP10, THAP2, THBS4, THSD4, THUMPD1, TIA1, TIMM22, TIMM9, TINAG, TJP2, TK2, TLCD1, TLE1, TLE4, TLK1, TLR5, TM4SF1, TM4SF4, TM9SF3,
TMBIM4, TMCC1, TMED10, TMED6, TMEM115, TMEM123, TMEM212, TMEM245, TMEM252, TMEM72, TMEM79, TMEM86B, TMPPE, TNFSF15, TNS1, TNS3, TOMM20, TOP3B, TOR1A, TOR1AIP1, TOR1AIP2, TOX4, TPD52, TPD52L1, TPM1,
TPP2, TPST2, TPT1, TRAF3IP2, TRAPPC10, TRAPPC2, TRAPPC2B, TRBV12-5, TRIAP1, TRIB1, TRIM23, TRIM29, TRIM44, TRIM5, TRIP4, TRIR, TRMT13, TRMT1L, TRMT2A, TRMT44, TRMT61B, TSC1, TSC2, TSC22D2, TSFM,
TSLIG3B, TSPAN18, TSPAN8, TSSC4, TTC33, TTC39A, TTC39C, TTR, TUBA4B, TUBB2B, TUFM, TVP23B, TXK, TXNIP, TXNRD2, TYMS, TYW3, TZMP1, U2SURP, UAP1, UBB, UBC, UBE2D2, UBE2E3, UBE2F,
UBE2F-SCLY, UBE3B, UBQLN4, UBR1, UGCG, UGGT1, UGT1A1, UGT1A10, UGT1A6, UGT1A7, UGT1A8, UGT1A9, UGT2A3, UGT2B10, UGT2B11, UGT2B17, UGT2B4, UGT2B7, UGT8, UHRF2, UNC45A, UNC93A, UPP1, UQCC4, UQCC6,
UQCRH, UQCRQ, UROS, USP15, USP20, USP3, USP30, USP36, USP43, USP53, USP54, USPL1, UTP3, UTRN, UTS2B, VARS2, VCPIP1, VEGFA, VEPH1, VILL, VIRMA, VMP1, VNN3P, VPS25, VPS33A,
VPS41, VPS50, VPS51, VPS53, VRK3, VTA1, VWA5B2, VWA7, WASHC2C, WASHC5, WBP4, WDHD1, WDR11, WDR12, WDR24, WDR31, WDR36, WDR41, WDR72, WDR82, WSB2, WWTR1, XKR4, XTBD1, YAP1,
YJU2B, YPEL2, YTHDC1, ZBED3, ZBP1, ZBTB20, ZBTB38, ZBTB40, ZC3H10, ZC3H11D, ZC3H7A, ZC3HC1, ZCCHC10, ZCCHC2, ZCCHC4, ZCCHC8, ZFAND6, ZFAT, ZFP57, ZFYVE19, ZHX3, ZNF101, ZNF114, ZNF143, ZNF165,
ZNF174, ZNF212, ZNF256, ZNF26, ZNF329, ZNF331, ZNF354B, ZNF438, ZNF441, ZNF443, ZNF462, ZNF486, ZNF500, ZNF547, ZNF569, ZNF570, ZNF572, ZNF609, ZNF611, ZNF652, ZNF69, ZNF76, ZNF761, ZNF768, ZNF775,
ZNF799, ZNF827, ZNHIT1, ZNHIT6, ZPLD1, ZSCAN30, ZSCAN32, ZZEF1
